# FOXJ2::ELF1

Organism: Homo sapiens
Source: Harmonizome dataset JASPAR Predicted Human Transcription Factor Targets 2025
Set type: transcription factor
Association: target gene-transcription factor associations predicted using known transcription factor binding site motifs
Measurement: association by computational motif search

Genes (2500):
NME8, H4C15, H3C7, SLC39A13-AS1, ISY1-RAB43, TRIM26, ALDOB, BTN2A2, RNFT2, PLEKHA3, MPZ, TYRO3, SENP8, CUL1, USF1, HCAR2, SPRING1, DMTF1, SPATA17, GYPE, SCARB2, ANKRD37, PRMT6, EPCIP, SLC38A1,
ACSM4, ZNF852, TG, CDH24, H3C13, TXN2, HTR3D, SCNN1G, KRTAP5-11, ZSCAN10, ZNF101, SLC26A11, PTP4A1, SLC16A9, FRMD4A, CFI, COQ10B, AGMO, VIPAS39, CLEC1B, MGST1, OR2AE1, STOML3, TERB2, RORA,
RSL24D1, NT5E, ICAM3, ZP4, ANKRD66, CD163L1, AVL9, RNASE3, ALG10B, H2AL3, CEACAM21, FYCO1, RGPD5, SLPI, SETD7, SLC13A1, NOL6, PPAN-P2RY11, UBA6, TXNDC8, SULT1C4, SMIM20, DZIP3, PCDHA6, FAM111A,
PCDHGA4, ZNF564, OXLD1, CCDC137, HLA-F, PIK3C3, HCAR3, MECP2, HERC3, MPLKIP, ASPHD2, FEN1, EGFL7, SH3BGRL, MMP25, RNASE6, TNN, PPBP, NXT2, ZP2, ZNF160, CD207, OR4S2, GTF2IRD2B, XKR7,
MESP2, CASC3, MOGAT2, CFAP73, NANOS2, CXCL10, EIF3D, SUMO4, CLN3, MMP12, MPZL3, PFKM, LPXN, CALM1, H2BC4, ATP2B4, TGFBR1, PARS2, BRDT, KCNH8, STEAP4, PCDHA4, MAPRE2, KRTAP11-1, IL27,
AHSA1, OR2B2, NKTR, HTR3E, MARK1, ACSL4, TAL2, TEX12, GHDC, LOC124905743, ACTG2, ZNF396, RPE, REP15, MYO1A, OR5F1, OR1L8, NUDT19, PCDHB2, OR1S2, LSM5, GLYAT, OR52B4, GBA3, CCDC70,
OR2M7, TMEM220, KLK10, CYP4Z1, NT5M, GPR34, VAV1, NDUFAB1, CTAGE15, CDK16, CYSLTR2, PPDPFL, TOM1L1, COPS3, BAAT, PARP9, SKAP2, TTR, SMIM18, COL5A2, LHFPL1, GJC3, PGAP1, MBTD1, FA2H,
RNASE11, CIP2A, SLC38A5, SRFBP1, IL17F, LACTB, PDHX, TNKS, REXO2, CENPS-CORT, ARHGAP11A-SCG5, GOSR2, MPG, C3AR1, NDUFA2, ARHGAP11B, DDOST, SERPINA9, TMEM258, PRR32, GTF3C3, CAPN13, MICU1, PPIL3, MTMR9,
PRDX5, CT45A8, NDUFV2, KMO, GPR152, TREML2, PDAP1, CCDC149, IRAK3, ZFP91, DCLRE1B, KRTAP4-3, FILIP1, CD1B, ZFP3, PLEKHG7, RNASE2, SLAMF8, FTHL17, FGF1, CARD6, H2AC11, C2CD4A, CRLF2, YY1,
PRKAG3, NUP155, DNASE2B, PIGU, VAMP7, IL37, BCHE, SLC1A3, FASN, VWA2, LPIN3, GXYLT1, MIER1, DNAI4, LPGAT1, PPP5C, KRT15, FAM110A, PCDHB10, CCDC32, BNIP2, MTMR2, LGALS12, HERC2, PLCXD1,
SPATA24, SPNS1, KRTAP13-4, CDH15, OPA3, AGGF1, ZKSCAN2, MKRN3, POLK, SPACA3, TMEM69, PARP10, DET1, TNFSF10, KRTAP20-2, SCRN3, CIRSR, OR56A5, MRAP2, ALAS2, ARHGEF9, POF1B, FPGT-TNNI3K, CNTNAP1, KCNMB3,
PIGB, ADAMTS6, CCDC169-SOHLH2, MALSU1, KRTAP3-2, PDCD4, CSE1L, NBDY, STX7, OR4F29, OR4F21, OR4F16, PDXDC1, PCDH12, SPINK9, PCDHA9, HTRA2, NFILZ, COX17, OR2A4, SIRPG, CACNA1A, IRAG1, GOSR1, ZNF883,
OPN5, TNFAIP6, CYGB, TCEAL2, S100A9, PDHA2, FCGR2B, FCGR2C, PF4, KRTAP26-1, IVL, CTAGE8, SOAT2, OR5K3, SF3B5, ZNF646, ZNF668, ZNF14, OR10S1, RFX4, OR10G2, DMAP1, GPATCH2, PFN2, CHAMP1,
TMPRSS13, PRICKLE1, GSTA4, COG8, POTEF, TMC1, CSTA, ANXA5, ZNF480, SLAMF6, UBAC1, THUMPD3, SRGAP2, UGT2B10, COX5B, SCCPDH, GOLGA1, SNRNP27, RPS5, UGGT1, ARL16, OR2B6, POLR3G, CLNS1A, MPP2,
TIRAP, PDCD2, TBC1D31, MTRFR, SERPINE3, FAM90A15, FAM90A20, FAM90A5, FAM90A13, FAM90A14, FAM90A3, GRIA4, ELOF1, RSPO3, OPTC, MMP27, RABGAP1, IFNA8, KLHL10, MYH16, XPNPEP2, HMHB1, GSPT2, SND1, MPHOSPH10,
MCEE, SENP7, DSPP, OR1D5, BUB1B-PAK6, TAS2R43, SLC35A3, TGFB2, LRRTM4, NCF1, GMFB, GIMAP2, ANTXR1, NID1, TIMELESS, TAS2R31, ASCL4, FANCC, ARL2, CPXM2, TXLNB, GHRL, PLGLB2, GMNN, ARTN,
ENPP3, HAPLN4, MFF, TAF11L7, CAMK2B, RIPK2, SHOX2, HAS2, NKAPL, DUSP22, PPP1CB, TRIM49B, XAGE1A, TARS1, MED23, LHX8, CXCL1, HLA-DQB2, LUZP4, IL3RA, PGA4, PGA5, GPX1, ENO4, POLR3C,
LALBA, SLN, HECTD2, GALNT15, CCM2L, SLC39A1, PHOX2A, DENR, TARM1, DCAF4L1, EVA1A, EFCAB13, CALHM5, SPINK13, FAM32A, SNX7, AZIN2, ARHGAP31, PITRM1, LILRB4, PHLDB3, THAP10, RPL13A, FAM177B, SEPTIN7,
CCL23, OR12D2, ALKBH8, FADS2, MON2, MUL1, CCN4, CELA2B, KRT7, TAF1L, METTL21C, TMEM161B, TANK, GPR149, DUXB, MRGPRG, COQ8A, STPG1, BBIP1, DAO, ZNF561, CMC4, LRP10, RAB27B, ERC2,
MINDY4B, POLR1B, SART3, TAF2, CCDC182, TRMT112, SYNPO2, SEMA6D, SPRY3, TSBP1, SNAP23, ZNF106, COMMD3-BMI1, ZNF334, ZNF679, PARP8, CABP4, AHNAK, EAF1, TMEM107, ZNF780A, EPS8L2, SLC48A1, ADAT1, ARMC3,
SNAI2, SELENOS, TMEM186, SCGB2A2, COL6A3, DUSP11, SMIM26, PRMT8, TTF1, OR52A1, DERL3, CCDC83, APOBR, RAPGEF5, SMOX, SNX20, BMP4, HMGXB3, GNB3, HS3ST4, FAM24B, SIRPB1, SMIM35, CD200R1, FPR3,
PAGE2B, EXOC5, CENPK, MED12, CPHXL, SPATA2, ROBO4, C1QBP, CCR6, MRPL30, ZNF550, CT45A7, EFCAB7, OLFML2A, LIPT2-AS1, GPR31, APOBEC3C, PRRG2, TAX1BP1, BUD31, SIRT7, ZNF407, STRIT1, PCDHGB2, ZSCAN9,
ELAPOR2, RIPOR2, STK4, P2RY2, NRSN2, LY96, OR52R1, BROX, ZNF266, IL17RA, UBXN11, KRTAP10-11, GTPBP1, GPA33, PRR14, OR4N4, OR4N4C, PTPRC, KCNK1, LRRC66, LRIT2, RUMY4, TUBG2, IL2RG, PLG,
MNS1, MARK2, BLZF1, RPS12, RGL4, OR4D9, DPEP2, MS4A7, MS4A14, NSUN6, ARL5B, NAIP, GLIPR1, OR12D1, GTF2A2, ACTR2, PAPLN, VCY1B, TAAR5, EBF4, OR2H1, OR11A1, SCGB1A1, AGXT2, XPO7,
PANK3, TRIP11, DHX34, FHL5, HNRNPCL1, TUBGCP5, APOBEC3G, ZNF747, PTH2R, OR2T10, VGLL4, WDR5B, KRT12, OR4F17, GJE1, MT1G, DCAF8L2, GPSM2, UTF1, FBRSL1, DGKA, NEDD9, DPP9, HJV, TNFRSF10B,
MVP, PGPEP1L, TLR4, DUSP21, EIF2AK1, SFT2D1, ZDHHC7, OR8G5, APOBEC3D, AUP1, YTHDC1, AIF1, LYZ, GLB1L3, RAD51AP1, SPAST, PLA1A, ERCC5, RPS4Y1, LRRC2, HEPH, ERICH2, UPRT, GOLT1B, RECQL,
ATP9B, NETO1, SLC39A6, KIAA2012, RNF150, CLTC, GDPD4, TCEAL6, UTP18, HERC4, ETNK1, PAPPA, CECR2, NEGR1, PERP, OSTC, CD226, SCYGR4, ZNF83, SLC23A1, PCDH17, MAT2A, CT45A10, FAM170A, FXN,
ZNF366, BHMT, INTS6, SPIRE2, DNPEP, OCSTAMP, IL22, GNAO1, FCGR2A, SLC35E1, PAGE2, CNOT6, OR52N5, ANGEL2, IL2, LRRC63, TOX4, KCNAB2, GNL3, RIMBP2, HMBOX1, INTS9, DEFB4A, S100B, CDKL3,
MAB21L1, APEX2, PLEKHO1, OTUD1, IGF2BP3, GLRA1, SLC18A1, UPK2, MARVELD1, LARP1B, GARNL3, KRTAP16-1, OR8H2, CPNE1, CCR5AS, PCDHA8, SLC25A11, TBX15, GTF2I, CD79B, MFSD11, SOCS4, SNRPA, RPL29, NQO2,
LDB2, ABI2, ATXN1L, OR2AP1, CTSS, ARHGAP28, PCDHGB6, FAM90A17, FAM90A16, FAM90A9, FAM90A8, FAM90A18, ZNF19, TAAR6, TRIP4, PCLAF, GPR21, EPCAM, SETD6, HNRNPUL1, TSC22D2, MEP1B, CDH13, H4C7, LEMD3,
ALPK1, AMBRA1, AVIL, H3-7, LCE1E, CEPT1, SSR3, NPEPPS, ATP13A1, PDCD1LG2, OR2L13, MEF2B, BORCS8-MEF2B, TRAM1L1, ASF1B, CLDN18, GHITM, CST7, OR5H14, SDR42E1, SLC27A1, BPIFC, WDR41, NTAN1, PLD3,
OPN1MW3, SPATA12, EIF3F, SPANXA2, CNTNAP4, LRRK2, RHOF, SH3D19, OR6K3, NIM1K, ATP5F1E, FMO3, TMEM109, DNAJB11, CD33, KRTAP19-8, MMGT1, SLC9A7, OR4C6, TIGAR, CLN5, BIRC2, PRDX1, MREG, TTC8,
OR2T7, DPPA3, IL13RA2, KLRC2, MRPL1, PTRH1, SIGLEC15, PNKD, MICU3, BDH2, BLM, TRIR, VEPH1, CDC14C, ARHGAP4, ZNF483, DCTN5, PALB2, CWF19L2, GCC2, PICALM, CDKL4, TRHDE, LEMD2, SPATA31A1,
SPATA31A7, SPATA31A5, SPATA31A6, TAGAP, TMEM176B, PLPPR1, OR5H1, MLST8, TEKTL1, WBP4, RPS6KC1, DBF4B, PRPS2, ZWILCH, KHNYN, SHROOM3, GDE1, POLR2K, NVL, XKR9, OR10Q1, WFDC11, CCDC171, RERE, ZNF727,
PCDHGB1, MTFMT, ADGRB3, XDH, PLPPR4, ZC2HC1A, TP63, PIGBOS1, OR4F15, ANKRD20A1, KRTAP5-1, ENTPD3, MOGAT3, AQP9, VRTN, ABCD4, TAS2R46, TET2, RPTOR, DGCR6L, MAGEB1, CAMKMT, PREPL, FERMT2, TRIM16,
PSMB8, RNASE9, TPSB2, ZFP14, TELO2, BSPRY, NPY4R2, DEUP1, RGS18, ZYG11B, SLC36A2, FEZF1, ZNF562, MYCBP, SGK3, ABCB9, P2RX1, CPT2, RFPL3, TRPC6, ZMAT2, CD9, ZMYM6, SCAMP4, TMPRSS11D,
MRNIP, VN1R1, LRAT, G2E3, BARHL2, OR51F1, BEND5, AIG1, ANGPT1, SMIM8, SLC39A5, CCDC15, WDR64, HACD4, IDH3A, OR8B8, SPHK1, SLC25A53, CD3E, FAM135A, ABHD16B, MUC7, RPL26L1, CDH11, MARCKS,
RYBP, CNTN2, DMRT1, STBD1, ING1, ARSK, SKIC3, N4BP2, KXD1, GCC1, ARHGEF12, TACR1, TIMM17A, FNDC7, POLG2, COG7, OR9K2, ENPP7, APEX1, SVOPL, KIF20B, OR8B4, PAPOLA, PMEL, RNPEP,
NR2F1, QSER1, TAS2R40, MLLT11, F5, SLIT2, WDR74, VHLL, DPM1, MOCS3, LYPD6, OR2T2, PSMD13, EXOSC8, TGM3, TRMT44, LZTS1, ZNF735, RRH, CENPC, SLC49A3, SLC2A14, OR9A2, OR6C76, ENG,
PCDHB7, AKNA, SEM1, ALDH3A2, GGA2, RNF115, ZNF674, SLC38A2, STX17, RTF1, HYAL2, SLC6A1, LAYN, SLC39A2, DDX18, DEFB4B, WDR75, ARL5C, TOGARAM1, XKR3, SP8, RFLNB, NLRP2B, RMDN2, DNAJC5,
APOL5, ZSCAN5C, KRTAP2-3, USP30, OR8K3, TMEM47, SPDL1, CAV2, ARMCX5, TRIM68, DOCK3, LGALS3, BORA, MZT1, ANKS4B, DNAH7, KRT25, QPCT, TMEM174, PRL, PGM2L1, H2BC12, ZNF596, PUS7L, LINC02762,
A2M, SLC37A3, PDE4D, TTF2, KTI12, RAB3GAP2, FIP1L1, DYNLRB2, PTPN9, COA6, COMMD8, RTCA, CHST4, ENPP1, FSBP, SLC1A4, APOH, COX14, PIGV, RBMXL2, HEPACAM2, ISG20L2, CD70, GABBR1, CHCHD2,
SIRAL2, PIK3CG, OTOR, TM4SF5, NTS, GDF6, PAFAH1B2, ASIC2, LACTBL1, CORO1B, SPRR2A, GLRX3, HPX, CNOT10, TXNIP, HIF1AN, CEP83, TOMT, CRYGS, WBP1L, TAF1A, KIF9, DEFB127, COMMD3, LRRC53,
TCIM, LAMTOR1, GEMIN4, ZNF582, SNRNP25, SLC39A8, ANKRD42, IGSF6, TSPAN8, LIPM, GPC6, PCDHGC5, TMPRSS5, ZNF208, ABCG2, ZBTB35, CSRP1, ANKRD44, LCA5L, PPP1R2, PCDHB15, THYN1, ACAD8, SLC34A1, SYT12,
ZNF518A, TSPAN10, KLHL18, DEPDC1B, TNK1, ZNF384, PSMD7, CRTAM, ZNF737, CYB5R4, RPL31, PYURF, PIGY, RERG, PLD4, ITGA2B, TNFSF13, EBF1, CSF3R, ZNF345, TSHB, OR5J2, SOS1, FCRL5, ZNF221,
OR11H7, GPBP1L1, BAG2, PCDHB16, FBXO22, RNF43, OR51A7, TBCK, TIMM23, TIMM23B, CD1C, FBXO38, ARHGDIB, XRCC4, TMC8, BTN3A1, CTC1, GTF2F1, OR7E24, TMEM106B, GRIK5, SLC26A7, KLHL34, OR51I1, STPG2,
MTNAP1, ATP6V0D1, DGKH, TTLL6, SLFN12, MLIP, OR6M1, OR11H2, JPT1, ATAD2, PDGFC, TRPC4AP, CCL15, SUCLG2, CD2BP2, UQCRC2, RWDD1, CCDC88C, NBPF19, HSD3B2, FBP1, L1TD1, KCNG4, ZNF660, ABHD16A,
CALHM4, CCNB1IP1, MDH2, GAPVD1, KLRB1, ARPP19, TMEM106A, HORMAD1, UQCR10, PTPN12, DUSP19, FBXL22, RFTN2, AK2, CD36, RPS20, FPR2, ZNF669, STK24, PPP2R3B, OR2W1, TEKT1, LRRC74A, ANGEL1, CD200,
FNDC3A, KRTAP9-6, ZNF676, PLEKHG1, TIGIT, SLC25A38, ZNF3, CCDC169, H2AC4, ZNF586, GFRA2, GPR174, ASCL1, RTRAF, B3GNT6, PRAMEF8, GABRB3, RXFP1, LMNB2, GYPB, UGT2B28, AREG, TMED7, WWOX, KPRP,
IFT122, OR2T27, PINX1, OGFOD1, BTBD16, PCDHA3, SEC24A, ZNF547, NFIB, LIX1, NME7, SUGCT, UNC45A, ATAT1, PMS2, AIMP2, MAP3K13, CST11, WDR26, PARP11, SLAMF1, RBP1, OR1F1, TCN1, RNASE7,
KRTAP5-2, SASS6, CHGA, VTA1, GRWD1, ZWINT, CDH4, TMEM212, SLC8A2, EIF4ENIF1, ERH, PADI3, DNASE1L3, SHC1, DOCK2, RPTN, HNRNPCL3, SMIM10, SF3B4, DNAJC13, RFPL4B, DMAC2, METTL25B, LILRA6, CTSO,
ZNF296, TRIM22, TCP1, ANG, BLVRA, PRKD2, UGT2B7, RTL1, DCAF12, KRTAP6-2, ZBP1, WAPL, EIPR1, CLDN23, RPS6, OR10W1, RCC2, IL18RAP, THSD4, TTC36, LDHB, KRTAP23-1, SLX4IP, OR1E2, HTR4,
NUP107, RAB1A, ESPNL, ERAP2, ANKRD35, IQCF2, ALG1L2, ASRGL1, PPIB, PDE4C, AGAP6, COL21A1, SFTPA2, SHCBP1, IL5, AKNAD1, SPATA31A3, HOMER3, RBP5, TNFRSF10A, MFAP1, YKT6, SOCS5, NUMB, ZNF397,
KNOP1, ACOT9, ACAA1, ASB5, SERPINB10, CRISP1, SMR3A, CLEC12A, PCDHA2, RBM25, PCP4L1, RFWD3, OR8K5, EIF1AD, SCYGR6, VPS52, RPS18, CDKN2AIP, FOLH1, CPB2, ADPGK, TTL, TENT5D, ZFPM1, ZNF654,
NEIL1, IFNA7, ZNF92, GJD4, PLEKHH2, TRIM44, IL26, SPEM3, OR8D1, CCNT2, ANAPC16, OR10V1, SEMA4A, AP1M1, FBXO43, KBTBD8, REEP3, FGL2, EXOC4, GCA, LAS1L, MEF2C, UGT3A2, ITM2C, BBS1,
RIOK2, EPGN, CSNK2A2, NAA60, LIPI, TRO, CHRM5, BCR, APOBEC3F, BLOC1S5, ARAF, MYH15, ZNF124, LSMEM1, SIGLEC1, TCP11X2, XRN2, P3H1, KCTD18, CCDC179, POP5, ZDHHC5, ATL1, PPWD1, GPR101,
TPM4, COG4, GP2, TNFSF14, RASA2, IQCF3, ITPR3, CBX8, COLQ, PDE2A, TBCA, NEK2, TMEM41A, SLC25A2, CP, TCP11L2, VLDLR, FCRL1, PSME1, MYLK3, ENDOU, SEPTIN2, ZNF280D, GATA3, XPC,
HMSD, MIURF, HNF1A, ADAMTS19, SMC4, LYRM7, AHSP, OR2AJ1, OR52E2, ZKSCAN5, IGSF1, LYPD4, SH2D1A, GRIA2, CCDC69, COMMD2, MSRB2, CNBD1, FERRY3, STRADB, TNIP3, PPIAL4E, FGF20, OR8U3, OR2Y1,
ABCA6, RINL, OR51B2, NECTIN3, PPIAL4C, IREB2, FXYD6-FXYD2, FANCL, KCNN1, LASP1, TRAF5, GOT1L1, PLAA, RNF167, SLC19A2, OR5H15, NTMT2, IFNA16, ANKRD45, CNTF, WDR83, PDE4DIP, CLCA1, KDM5C, BDKRB1,
ZNF761, TSNARE1, USP26, COX7A2, TMEM94, UBE2B, SCG5, SASH1, SLC43A3, ELP2, MNDA, ABCB7, LOC102724023, CPE, HNRNPA0, CARD18, TIAL1, SNU13, KCNJ6, ABCB1, SEC14L3, POLR3GL, ANKRD34A, PHKB, LY6G6F,
NUPR1, ZSCAN16, ZFP28, TENT2, PI15, CYP27A1, BOD1L1, UBE2Z, ELAPOR1, MRM1, PRPF18, F2RL3, RBM47, STK31, FAM76A, FGA, RNF169, ZNF528, TPRG1, KLHL3, TBXAS1, ATOSA, OR2J1, TRIM11, SDF2,
DHRS3, RTF2, MATN1, SMIM7, GAR1, PDE8A, CWC15, ZNF521, TNNI1, LBHD1, KCNRG, GJA10, PRR30, CRNN, ZFYVE1, SMIM31, DHX8, TOP1MT, SERPINE1, CDC27, CC2D2A, SSU72, SNURF, BBLN, FAM13C,
TCHHL1, STEEP1, OR11H1, OR11H12, TMT1B, ATXN3L, AKR1B10, KCNV1, LACC1, HOOK3, SEMA6C, ZNF286A, XPO6, SRP19, GEMIN7, ARPC4-TTLL3, ARHGAP5, ZNF672, HGS, ZNF404, DDI2, CPAMD8, ZNF579, FKBP15, SLC31A1,
LY75-CD302, ANKK1, CSNK2A2IP, CSRNP3, MC2R, HERPUD2, SPINK1, TMEM232, LIPC, OR51M1, SUMF2, OAZ1, JSRP1, RNF144A, HPGDS, TLR8, SMIM46, EVI2B, ZNF223, SDHC, QARS1, ZNF837, VSIG10L, SUDS3, OR6S1,
TNRC6B, SGPP2, SHISAL2B, LSM6, OST4, RAB29, SH2D3C, PMEPA1, SMTN, VPS41, ACLY, THEMIS, ODAD4, SRSF5, NFX1, PGGT1B, ZSCAN2, CD81, DHX38, GPHB5, PCDHGA1, ATP2A1, EXOC1L, KIF24, CHERP,
ZNF48, DNAJB8, NCF4, LIN7C, HYKK, CDKAL1, RHD, LRRCC1, ARMCX4, CA1, SIGLECL1, CYRIB, MED28, CCL17, RAB43, CCL5, IFNL1, N4BP1, BRIX1, ORMDL3, SRGN, NKG7, CFAP298, CFAP298-TCP10L, ST6GALNAC5,
CEP95, OR1G1, DCAF4L2, SCG2, ARRDC4, CBLN2, RAD23B, LAMC2, OR7A17, ZNF611, ERVK3-1, SMR3B, ROS1, ARMCX1, RSPH1, SLC39A14, PCDHA13, GCNT7, ZIC1, PCGF5, MUC20, LCE3B, MAGEB17, OR52K1, LYVE1,
CELF2, SLC45A1, SLC7A8, NIT2, NCLN, ELP4, IMMP1L, ACSM2A, SLCO1A2, OR6C70, GPR55, SNAPC5, OR5M10, FUT8, UFM1, CDYL, TNFAIP8, TCOF1, ZNF557, IL2RA, SLC35E3, GSTA3, WTAP, C4BPB, SYNPR,
MSGN1, ZC3H15, GGT7, PRIMPOL, MRPS34, NCEH1, YWHAZ, SCN4B, RNF144B, MOCOS, UBE2D2, NAALAD2, TBXT, CKLF, TK2, NBPF6, SUFU, HIPK1, GABRP, ADAP2, TEFM, OR5M9, CD52, DCTN3, MRPL17,
OR2L2, KRT31, PTCD1, ATP5MF, ATP5MF-PTCD1, PDPN, EPB41L1, FOXD3, UEVLD, MISFA, VCF1, LSM3, CD40LG, CALHM1, KRTAP21-1, VIPR1, WDR19, MST1R, ZNF610, SELENOM, ACSS2, REPIN1, FKBP1C, PSMF1, CCL8,
ZNF350, GMNC, MSN, PRR16, ITPKB, ZNF577, XAB2, PET100, C1QTNF1, TOPBP1, AGPAT4, CCNQ, CCDC88B, MINDY3, LMAN1L, LILRB1, PCDHB4, NFAM1, LCN9, F2RL2, BCL2A1, SYT1, SEMA4C, CA5A, PARD6B,
SPRR2F, BMPR2, NAPG, BHLHE41, POMT2, SLC25A35, DEF6, CHCHD3, UTP3, RBAK-RBAKDN, KLRC4-KLRK1, P2RY12, FBRS, SDR9C7, SPAG8, TTC14, FLRT3, ACP7, PKD2L2, ETS1, HFM1, NRL, METTL6, MRPS18C, AGBL2,
DAAM2, SUZ12, ARHGEF7, KCNF1, AXDND1, RALYL, CCL11, FNDC3B, TM4SF18, SCYGR10, RAB42, GABRA6, TAS2R19, RARA, PARK7, CCDC159, ZSCAN30, ZNF763, SPTAN1, ARRDC2, RPF1, COBLL1, DNAJC18, MANEAL, MRPL41,
CRY2, GRAMD1A, OR4K1, PLPP6, DSCAM, ETV6, SENP1, OR6C3, BUB1, CAAP1, GATM, AFG2B, IGFLR1, AGO2, TTC7A, MUC22, NKD2, SINHCAF, ARF6, DEFB119, SMIM30, AP1AR, CRYZL1, LAMB3, PCDHA7,
NME1-NME2, HAO1, S100A4, S100A3, CYB5R2, CC2D2B, EIF4A1, DDX56, PPP1R12C, DEFB105B, FBXO21, TMSB10, ETF1, CORO7-PAM16, CDK1, LCE3C, CAPNS2, MPL, GDF15, HSD11B1, OBP2A, DCPS, COX10, SLK, SEPTIN10,
WFDC13, GPR83, IER5, RPS21, WSCD2, PNLIPRP3, HIGD1C, RASSF9, TNPO3, PCDHB14, ANLN, FEM1C, OR4P4, DIAPH1, OR13F1, SCYGR5, OR6A2, TVP23C-CDRT4, PEBP4, FCGRT, RRN3, EXOC3L1, ZNF229, HRH2, USP40,
H2BC18, ADAT3, B4GALT5, NICOL1, SPIN3, DEK, DAD1, RBM41, MTR, STK33, DNAJB5, NUP210L, ENTREP1, MAGED2, TYW3, TACC1, PCK1, ZMYM1, CARD16, AP2M1, E2F4, ATRAID, CHL1, LINC02560, ABCB11,
BCCIP, GNA12, SNORC, TMEM164, PTGES2, STRC, VCF2, CNOT4, WFDC10A, PCDHA5, PTPN7, PBK, KRTAP22-1, SCG3, IL31, ZC3H13, CIB2, GTPBP8, OR6T1, FGF16, ITGB6, TRIM49C, NOTCH2, ATG13, FAM114A2,
MFAP3, DNA2, FFAR1, ZNF22, SPATA16, ALG9, BAG4, SYK, TIMM29, ANTXRL, RBM42, KRTAP29-1, NLRP13, ZXDB, OR7G1, SCN4A, ANKS1A, TAF11, TAS2R41, IL36A, FAM162A, AKR1A1, GMIP, ERVW-1, WDR55,
PCDH15, TBC1D19, MYOF, DRAM2, GABRR3, RBBP6, CRAMP1, KLHDC1, TMEM35B, HMCES, HSD17B14, UBE2NL, TSPAN3, C5AR2, SBNO2, TAS2R50, AP1G1, RNF141, BEST3, SPDYE8, PHB2, EMG1, ZSCAN18, HS3ST1, PLA2G4A,
OR56A1, TUT1, RGSL1, MGAT4A, CIB3, PIK3C2G, TASL, GBP7, SLC10A2, ZNF559, GEMIN8, CMTR1, DPM3, RAB38, OR1A1, EHD1, POLR1A, KBTBD11, POLA2, OR10C1, CRISP2, POU2F3, CRYBA1, RASSF3, SHH,
TNFRSF19, SPTSSA, DUSP28, TRMT6, RPIA, EIF2AK3, PIK3R3, PCDH10, COL26A1, RIC3, RNF32, DNAH5, ASB15, ECT2, ARID4A, ZNF391, KRTAP8-1, FAM47C, PRPF8, LAX1, KLF11, RBM19, UBAP2, RUNX2, CFAP221,
MAB21L2, RAP1A, GSR, P2RY8, GRM3, SERPINB11, OR2AG2, OSER1, IFT56, RAB27A, MAT1A, PMPCB, TRAPPC8, TMEM168, FAM180B, CACNA1C, GIMAP7, ATP5ME, RIMKLA, SAGE1, NAA40, REC114, HTR3B, NEBL, SEPSECS,
TSHZ3, RCC1L, CBLL1, THAP9, TMOD4, FKTN, MAGEB3, ZNF474, ZNF475, TRIM72, WIF1, LACTB2, PNLIPRP1, SMNDC1, HPRT1, PAIP2B, PRPSAP2, TMEM131L, CCDC63, GALP, ANKRD22, SHOX, CPA5, ADGRA2, LIG4,
OOSP4A, TOX, CD99, FOXI1, RD3, AKAP17A, CYP7A1, TENT4B, AMELX, ADAMTS13, TRIM3, SCN1A, SARNP, ORMDL2, SFI1, CCDC18, ADRA1B, DHDDS, ZCRB1, CEP128, MSANTD3, MYO1H, EOMES, DORIP1, CD37,
CREBZF, IKBKG, HOXB4, DEFB128, CIBAR1, MAGEH1, OR6B2, RHOT1, CIROZ, TSNAX, USP50, NEDD4, RBM33-DT, LRIT3, SOX30, ZFTRAF1, AQP4, KBTBD12, SLC25A15, DMPK, AGAP2, CREB3L2, CTSG, ALOX12B, RPL15,
RPL30, TTBK1, SIRT3, CSF2RA, ZNF510, TMEM117, PLGLB1, PRR23D2, CCDC85A, CXCR2, ZNF479, YIPF2, FLG2, ICAM2, ZNF688, PIGG, ZNF721, RTP2, CD177, MB21D2, PDE7B, EMSY, SLTM, CNTNAP3B, OTX2,
HIP1R, MKS1, SMIM33, SAXO1, RRAGA, OR52E4, RPL22L1, STIMATE, STIMATE-MUSTN1, GUCA1ANB-GUCA1A, PSMB2, NR1D2, TCAIM, BICDL1, ANKRD40CL, TNFSF9, HOMEZ, NR5A1, TAS2R8, RXFP3, CUL7, POTEB3, MAPKAPK2, HLF, SLC30A10,
OTUD5, MEI4, PTER, COQ4, TRUB2, CLEC1A, BCL2, TAF11L6, TAF11L3, TAF11L4, FAM234A, DUXA, HOXB8, AQP12B, HMG20A, ASAH2, VPS13C, OR5T2, TEAD4, CYB5R5, ITGA2, ZNF705A, COL8A1, SH3TC2, SEMG2,
EID1, LCE7A, ZNF514, CAPRIN2, ATG14, SNRPD2, SOX4, BMS1, PHLDA2, FAM216B, EPHB6, SOX14, OVCH1, CRELD2, POLN, HAUS3, ATXN7L3B, RPS4Y2, OR9H1, OR2A14, OR2T5, REG4, DNAJC16, CASP9, NAT8,
HMGB4, KRTAP10-7, NPAS3, CNTRL, TOP3A, NME9, FBXO8, LAPTM4B, INTS4, NCK2, WDR48, MYPN, RAB26, IL1B, ZNF441, TTC39A, CCDC33, FZR1, KRTAP20-3, ST8SIA1, TRAF7, LRRN3, ATP6V0B, OR14L1, H1-7,
ZNF134, TPP2, ZNF121, MICAL2, MRPS35, TRIM60, SPINK7, GZMA, PCDH8, PHF21A, CYTL1, CYP21A2, CD79A, KPNA2, ADAD2, ADPRM, PDGFD, TIMD4, ZC3H6, GNRH2, PXDNL, MEIOC, ASB17, ODAD2, MISP3,
PFDN4, IL12B, PSME4, ZNF90, GPR32, NRXN3, TMSB4X, SPATA31C1, B3GALT5, HPCAL1, TAF11L12, DEFB130A, DEFB130B, GPATCH11, MRPL47, NDUFB5, AAR2, ANKRD30BL, PAN3, AASDHPPT, TMEM209, SENP5, MRPS10, GGPS1, ZNF835,
ATCAY, GPNMB, NPNT, EIF2B2, CDX4, TLE3, CMKLR1, SGO1, AMPH, PTPN2, DIDO1, PLAAT2, LIN9, IDH2, PIKFYVE, ARID3C, KRTAP10-1, KRTAP4-5, KASH5, MAGEB5, MYRIP, LDLR, PAM16, UBE2V1, CCDC82,
JRKL, PGM1, ITGB3BP, FASTKD5, NACA2, PLIN2, PGA3, RPS6KB1, TUBD1, COL24A1, RAB10, CDPF1, PCDHA10, SPTB, ADRA2B, PAQR8, CCDC181, TMEM256, SEMA3A, CNTN6, SYS1, APPL2, MRPL24, CDC37L1, HSPBP1,
GZF1, BZW2, CHMP1B, AKT2, HSD17B8, KRR1, MYOZ1, KRTAP3-1, AP4E1, SLC67A1, F9, PTK2, UFD1, KRTAP20-4, CABYR, KLRG1, ZNF705B, LMO4, BBS2, SELENOP, STAMBPL1, TREML1, NPIPB6, TRAPPC4, RPS25,
NOP10, B3GNT5, EPB41, NIF3L1, IRF7, DDX49, PLK2, SERPINI2, EIF2A, RFXAP, GRAPL, ZFPM2, LGALS9C, FAM237B, CKS1B, APOBEC3B, PDZD11, SAR1B, SRRM2, NLRP7, SERPINB13, CENATAC, MILR1, TUT7, SPTLC2,
ADAD1, PLA2G12B, DOHH, CXCL8, OR1E1, ZNF830, MYL4, CCL20, PCDHA12, RDH16, TMEM192, TRNT1, IL5RA, IZUMO1, PRKAG2, CUEDC2, GPR146, TOM1, TGIF2LY, TGIF2LX, ORC5, HSD3B1, MSX1, RPS17, CPEB4,
PFKFB2, SMIM15, OR6K6, BTBD10, ANXA4, VRK1, MT1HL1, TSPO2, TMEM167A, MS4A8, EHHADH, PPP1R15B, KLHL8, ZNF213, ZNF488, PIP5K1B, TTC29, ZNF175, ARSL, BRSK1, ZNF541, SLC25A32, ATP11C, TRIM39, OR6C2,
GOLGA7, EXOC1, KCNMB1, SSR2, ALDH1L1, MMP14, RLIM, ISG20, TAF7, ERBB2, PABPC1, TSPAN18, PTX4, RPL27A, TRIM66, OVCH2, SEMA3E, GTF2E1, NELFE, LEPROT, CSNK1G3, TRAPPC14, GLYATL3, ANKRD49, MRE11

Link: https://jaspar.elixir.no/matrix/MA1952.2
